# MBNL2 (muscleblind like splicing regulator 2)

Organism: Homo sapiens
Source: ChEA3 tissue library, retina
Content: genes co-expressed with the factor in samples of this tissue

Co-expressed genes (300):
VPS37A SAMD8 ALDOC ATXN1 TULP4 EFR3A HS6ST1 ARR3 RABGEF1 DRD1 LMTK2 RGS9BP DUSP10 OXR1 SIK2 NEURL1 PDE6G GUCA1A GNAT1 VOPP1 ADD1 KLHL11 GNB5 NEBL CNKSR2
CDS1 LGALSL AMIGO1 HCN1 ROM1 FMN1 NSF HLF MEF2C RP5-1187M17.10 NRL RP1L1 PPP1R3F DNAJC6 RNF6 SLC24A1 HPCAL4 LRTM1 PACSIN1 CPEB3 SPHKAP GUCY2D GRK7 SNAP25 CABP4
GUCA1C PAIP2B IMPG1 PRPH2 MAK ZDHHC2 GAD1 ATP8A2 SLC12A5 GAREM1 CAMK1D PDE6B BBS7 LRIT1 DDC WIF1 ANO2 PRCD HECTD1 LRIT2 CIPC PRR35 UNC13C HIPK1 DYNC1I1
GPR158 CPNE6 KLHL8 AKAP11 AMPH ELOVL4 SYNPR SYNGR1 ZPBP SYNDIG1L DSCAML1 GRTP1 GNAZ TAFA3 NAPB OPN1LW USH2A TMEM237 GPR137B SNTB2 CNGA1 SLC6A6 GABARAPL1 FSCN2 UBE2QL1
SCAMP5 RDH12 ENO2 OPN1MW3 PTPRN RAB18 NXNL1 TULP1 KCNJ14 DGKE SPEF1 KCNV2 SLC34A1 GRM1 GABRG1 CEP120 FRMPD2 CAMK2D PPP3CC RTN4RL1 FABP12 SLC32A1 NTRK2 FEM1C GRK1
EGF PANK4 HK1 RIMS2 GUCY1B1 RS1 LHFPL3 STK35 RASGRF1 AP3M2 NDNF GPR152 CBX7 RHO CARTPT BBS12 RGS9 KIAA0513 ASPHD2 GLB1L2 TMCC2 OSBP2 JAKMIP1 MXRA7 PDE6A
DISC1 PRKAA2 ARL13B CNST FAM169A SPOCK2 REEP6 PELI3 CNGB1 SNCB CACNB2 GABRR1 RCAN2 NXPH3 MTUS1 MCUR1 SNPH AIPL1 AGPAT3 MOAP1 BCL2L13 NKIRAS1 SLC6A1 ARHGAP5 KBTBD11
RETREG3 AGT DTNBP1 PLEKHB1 KRT222 THSD1 GUCA1B DNM3 MYL4 KCNB1 JAK2 BBOF1 SEPTIN4 CA2 PLA2G4C BICDL1 ZNF483 RAX2 CDKL2 ELMOD1 GABRG2 LNP1 WDR20 CNNM4 ABCD2
PDE6C SH3GL2 ZC3H6 KCNH5 SLC24A4 PHLPP2 RASSF2 PPM1H REEP2 POU6F1 KLHL34 VDAC1 TMEM221 TPRG1L RP11-403I13.4 SIPA1L2 RRH JPH3 ZNF782 TMEM215 ANKRD33 SPOCK3 ABCA4 DIRAS2 SCG2
PLXDC2 MTMR7 PCDH15 CH17-128G5.1 EPHB6 BCL2L2 LBHD1 PCP2 SLC24A2 SPTBN5 PDZD8 STPG2 TMEM132C CAMTA1 TJP2 PKP1 GPR160 MARCHF9 PLCD4 ARL3 DNAH7 PROM1 PDZPH1P OPN1SW GNB1
USP2 EIF4E1B TCEAL6 LRRC23 PNMA8B ARSG ENPP5 IMPDH1 TIGD4 FRMPD1 TRAJ34 CFAP47 SERPINI1 GNAT2 SLC25A4 CASZ1 BHLHE23 EPS15 SCAPER PSD FGF12 CTD-2026G22.1 GLMN ALMS1 MID2
RGPD8 TRDN CAMK2G LIX1 FBXL17 KCTD9P4 LRRC39 FAM78A DNAJC27 CLCN4 FAIM2 ATP6V1B2 USH1C LNPK CLUL1 FBXO34 PPP2R2B LRRC37A15P LIFR PLCH2 DPF3 CCDC177 NRTN IDH3A GABRG3
